Organism: Homo sapiens
Source: Harmonizome dataset DisGeNET Gene-Phenotype Associations
Set type: phenotype
Association: gene-phenotype associations curated from genetic association studies
Measurement: genetic association by data aggregation from genome-wide association and other genetic association studies

Genes (158):
PLIN2, SERPINB6, CCK, LNPEP, LMNA, TNF, VDR, FOXO4, MTOR, ACTN3, TLR9, BAX, ACE, ASPSCR1, MFN2, ANGPTL2, CAV1, CST3, SQSTM1, PRSS12, PIK3CD, ORAI1, IL2, CD38, AK1,
ALB, ATP5F1A, PDP1, PTRH1, CALR, SLC6A8, LEP, CAP1, TP53, PIK3CA, INSRR, NFKBIA, HLA-DQA1, BRD4, TPMT, MFGE8, ARSA, ZMYM2, TPSG1, PRKAB1, EGFR, PPARGC1A, TRIM63, S100B, AR,
ESR1, EIF2S1, EIF3K, BCL2, PTH, APLN, TTR, AHSG, IL6, TWIST1, VEGFA, REN, ILK, OPA1, IL10, PIK3CB, KRT19, FOXO1, OSM, EIF4EBP2, HSPA1A, PRKAA1, GADD45A, ACE2, IL4,
NCAM1, CLU, MMP3, EPO, ATP6AP2, AGT, BMP2, HSD11B1, RUNX1, BUB1B, YIPF1, HFE, AIFM1, SORBS1, NUP62, KHDRBS1, FZD5, FBXO32, RENBP, GTF2H1, DKK1, EIF2B5, FAM20C, MSTN, IL1A,
PRKAA2, SNAP25, IGF1, PFKFB3, SUPV3L1, CTNNB1, GABPA, MSRA, SLC5A2, SOD1, SMN1, GDF11, TPI1, CEACAM5, BMAL1, METTL21C, IL15, DMD, NR3C1, SMUG1, ACLY, NFE2L2, MTHFR, BEST1, NLN,
CRP, MIP, RPS6, DNAH8, CXCL8, NLRP3, CD274, TGFB1, FZD1, CALCR, AFP, EIF4EBP1, IFNG, DKK3, CMAS, PLAT, ADIPOQ, SLC12A2, GPT, SMN2, PNPLA3, SIRT1, CD6, WNK1, PIK3CG,
FABP4, GH1, HACD1, FIS1, HGS, BCHE, CTSL, DCTN4

Set: Sarcopenia
Link: https://www.disgenet.org/browser/0/1/0/C0872084
